microRNA set: CUGGCUC
Species: Homo sapiens
Database: miEAA, miRBase Seed family mature

microRNAs (1):
- hsa-miR-149-5p
